# glutamine-tRNA ligase activity

Organism: Candidozyma auris
Source: Gene Ontology annotations
Aspect: molecular function
Evidence codes: IEA electronic annotation

Catalysis of the reaction: ATP + L-glutamine + tRNA(Gln) = AMP + diphosphate + L-glutaminyl-tRNA(Gln).

Genes annotated directly (1):
- CJI97_003365: enables, IEA

Identifier: GO:0004819
Synonyms: glutaminyl-tRNA synthetase activity
Parent terms: is a aminoacyl-tRNA ligase activity
